Organism: Caenorhabditis elegans
Source: WormEnrichr library Phenotypes WormBase 2018
Set type: genes associated with a phenotype

Genes (16):
atg-18 atg-7 bec-1 cam-1 cut-6 daf-15 daf-9 fkb-3 let-70 lgg-1 nhr-23 nhr-25 nhr-41 nhr-85 npr-14 unc-51

Gene list: dauer development variant WBPhenotype:0000308
